Set: PMC7531772 F5
Species: Homo sapiens
Database: Enrichr library PFOCR Pathways 2023
Study: PMC7531772
Set type: genes read from a pathway figure of a published paper
Resource: https://pfocr.wikipathways.org/

Genes (27):
- NGF (nerve growth factor)
- HRK (harakiri, BCL2 interacting protein)
- FADD (Fas associated via death domain)
- CASP9 (caspase 9)
- DAXX (death domain associated protein)
- AIP (AHR interacting HSP90 co-chaperone)
- HRAS (HRas proto-oncogene, GTPase)
- HTRA2 (HtrA serine peptidase 2)
- NLK (nemo like kinase)
- BID (BH3 interacting domain death agonist)
- CASP2 (caspase 2)
- CAD (carbamoyl-phosphate synthetase 2, aspartate transcarbamylase, and dihydroorotase)
- PDK1 (pyruvate dehydrogenase kinase 1)
- FAS (Fas cell surface death receptor)
- BAD (BCL2 associated agonist of cell death)
- BAX (BCL2 associated X, apoptosis regulator)
- ATM (ATM serine/threonine kinase)
- ATF4 (activating transcription factor 4)
- CASP8 (caspase 8)
- CASP12 (caspase 12 (gene/pseudogene))
- CASP10 (caspase 10)
- TRADD (TNFRSF1A associated via death domain)
- TRAF2 (TNF receptor associated factor 2)
- DIABLO (diablo IAP-binding mitochondrial protein)
- GZMB (granzyme B)
- EIF2A (eukaryotic translation initiation factor 2A)
- JUN (Jun proto-oncogene, AP-1 transcription factor subunit)
